Organism: Mus musculus
Source: Alliance of Genome Resources curated wild-type expression (part 5 of 9)
Aspect: anatomical structure
Further genes annotated only to more specific terms: 3176

Genes expressed here, continued:
- Htr2b: (TS19, RNA in situ) PMID:16602821
- Htr2c: (TS23, RNA in situ) PMID:16602821
- Htr3a: (TS19, RNA in situ) PMID:16602821; (TS23, RNA in situ) PMID:16602821
- Htr4: (TS19, RNA in situ) PMID:16602821; (TS23, RNA in situ) PMID:16602821
- Htr5a: (TS23, RNA in situ) PMID:16602821; (TS19, RNA in situ) PMID:16602821
- Htr5b: (TS23, RNA in situ) PMID:16602821; (TS19, RNA in situ) PMID:16602821
- Htra1: (TS22, RNA in situ) PMID:14973287; (TS20, RNA in situ) PMID:14973287; 2 more
- Hunk: (TS22, RNA in situ) PMID:12466854
- Iars1: (TS22, RNA in situ) PMID:14681479
- Iars2: (TS22, RNA in situ) PMID:14681479
- Icam2: (TS23, RNA in situ) PMID:16602821; (TS19, RNA in situ) PMID:16602821
- Id1 (inhibitor of DNA binding 1, HLH protein): (TS21, RNA in situ) PMID:15618518; (TS17, RNA in situ) PMID:1426618; 2 more
- Id2: (TS27, RNA in situ) PMID:15618518; (TS17, RNA in situ) PMID:15618518; 5 more
- Id3: (TS17, RNA in situ) PMID:20059953; (TS19, RNA in situ) PMID:8989524; 3 more
- Id4: (TS22, RNA in situ) PMID:8989524; (TS22, RNA in situ) PMID:7547505; 5 more
- Ide: (TS22, RNA in situ) PMID:14681479
- Idh1: (TS22, RNA in situ) PMID:14681479
- Idh2: (TS22, RNA in situ) PMID:14681479
- Idh3a: (TS22, RNA in situ) PMID:14681479
- Idh3b: (TS22, RNA in situ) PMID:14681479
- Idh3g (isocitrate dehydrogenase 3 (NAD+), gamma): (TS22, RNA in situ) PMID:14681479
- Idi1: (TS22, RNA in situ) PMID:14681479
- Ier5: (TS23, RNA in situ) PMID:16602821; (TS19, RNA in situ) PMID:16602821
- Ifi44: (TS19, RNA in situ) PMID:16602821; (TS23, RNA in situ) PMID:16602821
- Ifit1: (TS22, RNA in situ) PMID:14681479
- Ifit2: (TS22, RNA in situ) PMID:14681479
- Ifnar1: (TS22, RNA in situ) PMID:14681479; (TS22, RNA in situ) PMID:12466854; 2 more
- Ifnar2: (TS22, RNA in situ) PMID:12466854
- Ifngr2: (TS22, RNA in situ) PMID:12466854; (TS22, RNA in situ) PMID:14681479
- Ifrd1: (TS17, RNA in situ) PMID:9722946
- Igdcc3: (TS19, RNA in situ) PMID:16602821; (TS17, knock-in reporter) PMID:11486040; 2 more
- Igf1 (insulin-like growth factor 1): (TS19, RNA in situ) PMID:16602821; (TS22, RNA in situ) PMID:14681479; 1 more
- Igf2: (TS22, RNA in situ) PMID:14681479
- Igf2bp1: (TS17, RNA in situ) PMID:15121863; (TS21, RNA in situ) PMID:16033648; 4 more
- Igf2bp3: (TS27, RNA in situ) PMID:16033648; (TS21, RNA in situ) PMID:16033648
- Igfbp2 (insulin-like growth factor binding protein 2): (TS19, RNA in situ) PMID:16602821; (TS23, RNA in situ) PMID:16602821; 1 more
- Igfbp5: (TS23, RNA in situ) PMID:16602821; (TS19, RNA in situ) PMID:16602821
- Igfbpl1: (TS20, RNA in situ) PMID:15939374; (TS22, RNA in situ) PMID:14681479
- Igsf5: (TS22, RNA in situ) PMID:12466854; (TS22, RNA in situ) PMID:14681479
- Igsf9: (TS17, RNA in situ) PMID:11991715
- Ikzf1: (TS21, RNA in situ) PMID:15618518; (TS22, RNA in situ) PMID:14681479
- Ikzf4: (TS21, RNA in situ) PMID:15618518; (TS19, RNA in situ) PMID:16602821; 1 more
- Il10rb: (TS22, RNA in situ) PMID:14681479; (TS22, RNA in situ) PMID:12466854
- Il11ra2: (TS20, RNA in situ) PMID:1283314
- Il17rd: (TS20, RNA in situ) PMID:11960706; (TS23, RNA in situ) PMID:11960706
- Ilf3: (TS21, RNA in situ) PMID:16033648
- Impa1: (TS22, RNA in situ) PMID:14681479
- Ing1: (TS21, RNA in situ) PMID:15618518
- Inhbb: (TS18, RNA in situ) PMID:7821227; (TS20, RNA in situ) PMID:7821227
- Inka2: (TS22, RNA in situ) PMID:26292052; (TS17, RNA in situ) PMID:26292052
- Inmt: (TS22, RNA in situ) PMID:14681479
- Inpp1 (inositol polyphosphate-1-phosphatase): (TS22, RNA in situ) PMID:14681479
- Inpp4b: (TS22, RNA in situ) PMID:14681479
- Inpp5a: (TS22, RNA in situ) PMID:14681479
- Inpp5e: (TS21, immunohistochemistry) PMID:34093381; (TS19, immunohistochemistry) PMID:34093381; 2 more
- Inpp5f: (TS22, RNA in situ) PMID:15964807; (TS19, RNA in situ) PMID:21424340; 1 more
- Inpp5j: (TS22, RNA in situ) PMID:14681479
- Inppl1: (TS22, RNA in situ) PMID:14681479
- Insig2: (TS19, RNA in situ) PMID:16602821; (TS23, RNA in situ) PMID:16602821
- Insm1: (TS20, RNA in situ) PMID:18205207; (TS22, RNA in situ) PMID:14681479
- Insm2: (TS19, RNA in situ) PMID:16602821; (TS23, RNA in situ) PMID:16602821
- Intu: (TS23, RNA in situ) PMID:16602821; (TS19, RNA in situ) PMID:16602821
- Ip6k2: (TS22, RNA in situ) PMID:14681479
- Ipo8: (TS19, RNA in situ) PMID:16602821; (TS23, RNA in situ) PMID:16602821
- Ippk: (TS22, RNA in situ) PMID:14681479
- Iqsec3: (TS23, RNA in situ) PMID:21267068
- Irak4: (TS23, RNA in situ) PMID:16602821; (TS19, RNA in situ) PMID:16602821
- Irx1: (TS27, RNA in situ) PMID:15618518; (TS17, RNA in situ) PMID:9486539; 3 more
- Irx2: (TS22, RNA in situ) PMID:14681479; (TS17, RNA in situ) PMID:9486539
- Irx3: (TS18, RNA in situ) PMID:15618518; (TS17, RNA in situ) PMID:15618518; 6 more
- Irx4: (TS20, RNA in situ) PMID:11520674; (TS18, RNA in situ) PMID:15618518; 1 more
- Irx5: (TS17, RNA in situ) PMID:15618518; (TS27, RNA in situ) PMID:15618518; 2 more
- Irx6: (TS17, RNA in situ) PMID:15618518; (TS20, RNA in situ) PMID:11520674; 1 more
- Isl1: (TS21, knock-in reporter) PMID:23906961; (TS21, RNA in situ) PMID:15618518; 36 more
- Isl2: (TS26, immunohistochemistry) PMID:21945624; (TS19, immunohistochemistry) PMID:21945624; 6 more
- Islr2: (TS22, RNA in situ) PMID:14681479; (TS28, RT-PCR) PMID:19123979; 1 more
- Itga3: (TS22, RNA in situ) PMID:14681479; (TS19, RNA in situ) PMID:16602821; 1 more
- Itga4 (integrin alpha 4): (TS22, RNA in situ) PMID:14681479
- Itgb1: (TS19, RNA in situ) PMID:16602821; (TS23, RNA in situ) PMID:16602821
- Itm2b: (TS19, RNA in situ) PMID:16602821; (TS23, RNA in situ) PMID:16602821
- Itm2c: (TS23, RNA in situ) PMID:16602821; (TS19, RNA in situ) PMID:16602821
- Itpk1: (TS22, RNA in situ) PMID:14681479
- Itpr1: (TS17, RNA in situ) PMID:9986730
- Itsn1: (TS22, RNA in situ) PMID:12466854; (TS22, RNA in situ) PMID:14681479
- Itsn2 (intersectin 2): (TS19, RNA in situ) PMID:16602821; (TS23, RNA in situ) PMID:16602821
- Ivd: (TS22, RNA in situ) PMID:14681479
- Jag1: (TS23, RNA in situ) PMID:16602821; (TS19, RNA in situ) PMID:16602821; 1 more
- Jag2: (TS17, RNA in situ) PMID:11118901; (TS23, RNA in situ) PMID:16602821; 2 more
- Jam2: (TS22, RNA in situ) PMID:12466854; (TS22, RNA in situ) PMID:14681479
- Jarid2: (TS17, RNA in situ) PMID:20059953; (TS22, RNA in situ) PMID:14681479
- Jmjd6: (TS23, RNA in situ) PMID:16602821; (TS19, RNA in situ) PMID:16602821
- Jph4: (TS23, RNA in situ) PMID:21267068; (TS23, RNA in situ) PMID:16602821; 1 more
- Jun: (TS19, RNA in situ) PMID:20059953; (TS17, RNA in situ) PMID:20059953; 3 more
- Jund: (TS22, RNA in situ) PMID:14681479
- Kars1: (TS22, RNA in situ) PMID:14681479
- Kat2a (K(lysine) acetyltransferase 2A): (TS27, RNA in situ) PMID:15618518; (TS21, RNA in situ) PMID:15618518
- Kbtbd3: (TS27, RNA in situ) PMID:15618518
- Kbtbd4 (kelch repeat and BTB (POZ) domain containing 4): (TS23, RNA in situ) PMID:21267068
- Kcnab2: (TS23, RNA in situ) PMID:16602821; (TS19, RNA in situ) PMID:16602821
- Kcnab3: (TS19, RNA in situ) PMID:16602821; (TS23, RNA in situ) PMID:16602821
- Kcnc1: (TS28, western) PMID:21912965
- Kcnc2: (TS28, western) PMID:21912965
- Kcnc3: (TS28, western) PMID:21912965
- Kcnc4: (TS28, western) PMID:21912965
- Kcnh2 (potassium voltage-gated channel, subfamily H (eag-related), member 2): (TS28, RNase protection) PMID:14643686
- Kcnh5: (TS23, RNA in situ) PMID:16602821; (TS19, RNA in situ) PMID:16602821
- Kcnh6: (TS28, RNase protection) PMID:14643686
- Kcnh7: (TS28, RNase protection) PMID:14643686
- Kcnip2: (TS22, RNA in situ) PMID:14681479
- Kcnip4: (TS23, RNA in situ) PMID:16602821
- Kcnj14: (TS23, RNA in situ) PMID:21267068
- Kcnj15: (TS22, RNA in situ) PMID:14681479
- Kcnj6: (TS26, RT-PCR) PMID:8808466; (TS28, northern) PMID:9721208; 3 more
- Kcnj9: (TS23, RNA in situ) PMID:16602821; (TS19, RNA in situ) PMID:16602821
- Kcnn4 (potassium intermediate/small conductance calcium-activated channel, subfamily N, member 4): (TS22, RNA in situ) PMID:14681479
- Kctd11: (TS17, RNA in situ) PMID:12186855
- Kctd13: (TS19, RNA in situ) PMID:16602821; (TS23, RNA in situ) PMID:16602821
- Kctd18: (TS19, RNA in situ) PMID:16602821; (TS23, RNA in situ) PMID:16602821
- Kdm1b: (TS22, RNA in situ) PMID:14681479
- Kdm4a: (TS21, RNA in situ) PMID:15618518
- Kdm4b: (TS21, RNA in situ) PMID:15618518
- Kdm5b: (TS21, RNA in situ) PMID:15618518
- Kdm6b (KDM1 lysine (K)-specific demethylase 6B): (TS24, RT-PCR) PMID:23103168
- Kdr: (TS22, RT-PCR) PMID:26646502; (TS26, RT-PCR) PMID:26646502; 3 more
- Kera: (TS19, RNA in situ) PMID:16602821; (TS23, RNA in situ) PMID:16602821
- Khdrbs1: (TS27, RNA in situ) PMID:16033648; (TS19, RNA in situ) PMID:20059953; 2 more
- Khdrbs2: (TS21, RNA in situ) PMID:16033648; (TS27, RNA in situ) PMID:16033648
- Khdrbs3: (TS21, RNA in situ) PMID:16033648
- Khk: (TS19, RNA in situ) PMID:16602821; (TS23, RNA in situ) PMID:16602821
- Kif11 (kinesin family member 11): (TS22, RNA in situ) PMID:14681479
- Kif15: (TS22, RNA in situ) PMID:14681479
- Kif17: (TS23, RNA in situ) PMID:16602821; (TS19, RNA in situ) PMID:16602821
- Kif18a: (TS19, RNA in situ) PMID:16602821; (TS23, RNA in situ) PMID:16602821
- Kif1a: (TS17, RNA in situ) PMID:15618518
- Kif1b: (TS19, RNA in situ) PMID:16602821; (TS23, RNA in situ) PMID:16602821
- Kif21b: (TS23, RNA in situ) PMID:21267068
- Kif2c: (TS20, knock-in reporter) PMID:24194600; (TS23, RNA in situ) PMID:21267068
- Kif4: (TS22, RNA in situ) PMID:14681479
- Kif5a: (TS22, RNA in situ) PMID:14681479; (TS23, RNA in situ) PMID:16602821; 1 more
- Kif5b: (TS22, RNA in situ) PMID:14681479
- Kif5c: (TS23, RNA in situ) PMID:21267068
- Kifc1: (TS22, RNA in situ) PMID:14681479
- Kifc2: (TS22, RNA in situ) PMID:14681479
- Kifc5b: (TS22, RNA in situ) PMID:14681479
- Kirrel1: (TS19, RNA in situ) PMID:22205279
- Kirrel2: (TS17, RNA in situ) PMID:22205279; (TS22, RNA in situ) PMID:22205279; 3 more
- Kirrel3: (TS18, RNA in situ) PMID:16874800; (TS19, RNA in situ) PMID:15908127; 2 more
- Kit: (TS25, RNA in situ) PMID:1699718; (TS25, RNA in situ) PMID:1811937; 2 more
- Kitl: (TS25, RNA in situ) PMID:1811937; (TS22, RNA in situ) PMID:14681479; 1 more
- Kiz: (TS23, RNA in situ) PMID:16602821; (TS19, RNA in situ) PMID:16602821
- Klc1: (TS23, RNA in situ) PMID:16602821; (TS19, RNA in situ) PMID:16602821
- Klf10: (TS23, RNA in situ) PMID:16602821; (TS19, RNA in situ) PMID:16602821
- Klf12 (Kruppel-like transcription factor 12): (TS21, RNA in situ) PMID:15618518
- Klf13: (TS22, RNA in situ) PMID:14681479
- Klf15: (TS21, RNA in situ) PMID:15618518; (TS20, RNA in situ) PMID:15953540
- Klf3 (Kruppel-like transcription factor 3 (basic)): (TS17, RNA in situ) PMID:15618518; (TS27, RNA in situ) PMID:15618518; 1 more
- Klf6: (TS27, RNA in situ) PMID:15618518; (TS20, RNA in situ) PMID:11472850; 1 more
- Klf7 (Kruppel-like transcription factor 7 (ubiquitous)): (TS27, RNA in situ) PMID:15618518; (TS21, RNA in situ) PMID:15618518; 2 more
- Klhl5: (TS21, RNA in situ) PMID:15618518
- Klk1b4 (kallikrein 1-related pepidase b4): (TS19, RNA in situ) PMID:16602821; (TS23, RNA in situ) PMID:16602821
- Klk8: (TS19, RNA in situ) PMID:16602821; (TS23, RNA in situ) PMID:16602821
- Kmt2a: (TS17, knock-in reporter) PMID:11536426
- Kmt2e (lysine (K)-specific methyltransferase 2E): (TS22, RNA in situ) PMID:14681479
- Kmt5b: (TS24, RNA in situ) PMID:36897941; (TS23, RNA in situ) PMID:36897941; 4 more
- Kmt5c: (TS22, RNA in situ) PMID:14681479
- Kndc1: (TS22, RNA in situ) PMID:16099729
- Kpna2: (TS22, RNA in situ) PMID:14681479
- Kpna4: (TS22, RNA in situ) PMID:14681479
- Kremen1 (kringle containing transmembrane protein 1): (TS22, RNA in situ) PMID:14681479
- Krit1 (KRIT1, ankyrin repeat containing): (TS19, RNA in situ) PMID:16602821; (TS23, RNA in situ) PMID:16602821
- Krr1: (TS21, RNA in situ) PMID:16033648
- Krt18: (TS23, RNA in situ) PMID:16602821; (TS19, RNA in situ) PMID:16602821
- Krt19 (keratin 19): (TS19, RNA in situ) PMID:16602821; (TS23, RNA in situ) PMID:16602821
- Krtap11-1: (TS22, RNA in situ) PMID:12466854
- Krtap3-3: (TS19, RNA in situ) PMID:16602821; (TS23, RNA in situ) PMID:16602821
- Kyat1: (TS22, RNA in situ) PMID:14681479
- L1cam: (TS22, immunohistochemistry) PMID:16691566; (TS22, RNA in situ) PMID:14681479; 2 more
- L3mbtl1: (TS21, RNA in situ) PMID:15618518; (TS22, RNA in situ) PMID:14681479
- Lalba: (TS22, RNA in situ) PMID:14681479
- Lamb3: (TS19, RNA in situ) PMID:16602821; (TS23, RNA in situ) PMID:16602821
- Lamc1: (TS23, RNA in situ) PMID:16602821; (TS22, RNA in situ) PMID:14681479; 1 more
- Lamc3: (TS23, RNA in situ) PMID:16602821; (TS19, RNA in situ) PMID:16602821
- Lamp2: (TS23, RNA in situ) PMID:16602821; (TS19, RNA in situ) PMID:16602821
- Lancl1: (TS22, RNA in situ) PMID:14681479
- Lancl2: (TS23, RNA in situ) PMID:21267068
- Lap3: (TS22, RNA in situ) PMID:14681479
- Larp6: (TS27, RNA in situ) PMID:16033648
- Larp7: (TS27, RNA in situ) PMID:16033648; (TS21, RNA in situ) PMID:16033648
- Lars1: (TS22, RNA in situ) PMID:14681479
- Lasp1: (TS27, RNA in situ) PMID:15618518; (TS21, RNA in situ) PMID:15618518
- Lbx1 (ladybird homeobox 1): (TS21, RNA in situ) PMID:8645601; (TS17, RNA in situ) PMID:8645601; 2 more
- Lcat: (TS22, RNA in situ) PMID:14681479
- Lcor: (TS19, RNA in situ) PMID:20059953
- Ldb1: (TS21, RNA in situ) PMID:15618518; (TS19, RNA in situ) PMID:16602821; 2 more
- Ldb3: (TS22, RNA in situ) PMID:14681479
- Ldha: (TS22, RNA in situ) PMID:14681479
- Ldhb: (TS22, RNA in situ) PMID:14681479
- Lef1: (TS18, RNA in situ) PMID:15618518; (TS22, RNA in situ) PMID:14681479; 1 more
- Leng8 (leukocyte receptor cluster (LRC) member 8): (TS23, RNA in situ) PMID:16602821; (TS19, RNA in situ) PMID:16602821
- Lepr: (TS22, RT-PCR) PMID:10854577; (TS23, RNA in situ) PMID:16602821; 2 more
- Lfng: (TS17, RNA in situ) PMID:9187150
- Lgi3: (TS21, RT-PCR) PMID:16545924
- Lgr5: (TS19, RNA in situ) PMID:9920770
- Lhx1: (TS20, RNA in situ) PMID:9022063; (TS20, RNA in situ) PMID:8817562; 14 more
- Lhx2: (TS27, RNA in situ) PMID:15618518; (TS19, RNA in situ) PMID:16602821; 7 more
- Lhx3: (TS21, RNA in situ) PMID:15618518; (TS21, RNA in situ) PMID:7811383; 10 more
- Lhx4: (TS17, RNA in situ) PMID:15618518; (TS27, RNA in situ) PMID:15618518; 3 more
- Lhx5: (TS22, immunohistochemistry) PMID:10433919; (TS20, RNA in situ) PMID:9022063; 7 more
- Lhx6: (TS19, RNA in situ) PMID:16602821; (TS23, RNA in situ) PMID:16602821
- Lhx8 (LIM homeobox protein 8): (TS27, RNA in situ) PMID:15618518; (TS19, RT-PCR) PMID:21541283
- Lhx9: (TS27, RNA in situ) PMID:15618518; (TS20, RNA in situ) PMID:9880598; 9 more
- Lifr: (TS20, RNA in situ) PMID:18031722
- Lig1: (TS22, RNA in situ) PMID:14681479
- Limch1: (TS19, RNA in situ) PMID:16602821; (TS23, RNA in situ) PMID:16602821
- Limd2: (TS19, RNA in situ) PMID:16602821; (TS23, RNA in situ) PMID:16602821
- Limk2: (TS22, immunohistochemistry) PMID:16399995
- Lims1: (TS23, RNA in situ) PMID:16602821; (TS19, RNA in situ) PMID:16602821
- Lims2: (TS21, RNA in situ) PMID:15618518
- Lingo1: (TS17, RNA in situ) PMID:18848646; (TS17, RNA in situ) PMID:18297755; 3 more
- Lingo2: (TS17, RNA in situ) PMID:18848646
- Lingo4: (TS17, RNA in situ) PMID:18848646
- Lipg: (TS22, RNA in situ) PMID:14681479
- Lix1 (limb and CNS expressed 1): (TS23, RNA in situ) PMID:12638132; (TS28, RNA in situ) PMID:12638132; 2 more
- Llgl1: (TS20, RNA in situ) PMID:8103190; (TS22, RNA in situ) PMID:14681479; 1 more
- Lmcd1: (TS20, RNA in situ) PMID:14516664
- Lmf1: (TS21, RT-PCR) PMID:25302068
- Lmo1: (TS27, RNA in situ) PMID:15618518; (TS21, RNA in situ) PMID:15618518; 4 more
- Lmo2: (TS22, RNA in situ) PMID:14681479
- Lmo4: (TS27, RNA in situ) PMID:15618518; (TS23, RNA in situ) PMID:19111533; 2 more
- Lmx1a: (TS17, RNA in situ) PMID:16364898; (TS17, RNA in situ) PMID:20059953; 7 more
- Lmx1b: (TS24, RNA in situ) PMID:17151281; (TS17, immunohistochemistry) PMID:16677628; 15 more
- Lnx1 (ligand of numb-protein X 1): (TS22, RNA in situ) PMID:11922143
- Lpar1: (TS28, RNA in situ) PMID:9717712; (TS19, RNA in situ) PMID:16602821; 2 more
- Lpar2: (TS21, RNA in situ) PMID:12401212; (TS20, RNA in situ) PMID:18924241; 2 more
- Lpar3: (TS19, RNA in situ) PMID:16602821; (TS23, RNA in situ) PMID:16602821
- Lpcat3: (TS22, RNA in situ) PMID:14681479
- Lpl: (TS22, RNA in situ) PMID:14681479
- Lrfn1: (TS17, RNA in situ) PMID:18848646
- Lrfn2: (TS23, RNA in situ) PMID:16602821; (TS19, RNA in situ) PMID:16602821
- Lrfn3: (TS17, RNA in situ) PMID:18848646
- Lrfn4: (TS17, RNA in situ) PMID:18848646
- Lrfn5: (TS19, RNA in situ) PMID:16602821; (TS23, RNA in situ) PMID:16602821; 1 more
- Lrig1: (TS17, RNA in situ) PMID:18848646; (TS22, RNA in situ) PMID:14681479
- Lrig2: (TS22, RNA in situ) PMID:26651291; (TS17, RNA in situ) PMID:18848646; 2 more
- Lrig3: (TS19, RNA in situ) PMID:16602821; (TS23, RNA in situ) PMID:16602821; 2 more
- Lrp10: (TS23, RNA in situ) PMID:16602821
- Lrp12: (TS23, RNA in situ) PMID:16602821; (TS19, RNA in situ) PMID:16602821
- Lrp5: (TS22, RNA in situ) PMID:14681479
- Lrp6: (TS22, RNA in situ) PMID:14681479
- Lrpap1: (TS23, RNA in situ) PMID:16602821; (TS19, RNA in situ) PMID:16602821
- Lrrc14: (TS18, RNA in situ) PMID:19720120; (TS21, RNA in situ) PMID:19720120; 1 more
- Lrrc24: (TS17, RNA in situ) PMID:18848646
- Lrrc3: (TS22, RNA in situ) PMID:14681479
- Lrrc4: (TS19, RNA in situ) PMID:16602821; (TS23, RNA in situ) PMID:16602821; 1 more
- Lrrc47 (leucine rich repeat containing 47): (TS23, RNA in situ) PMID:16602821; (TS19, RNA in situ) PMID:16602821
- Lrrc4b: (TS17, RNA in situ) PMID:18848646
- Lrrk1: (TS27, RNA in situ) PMID:20403420
- Lrrk2: (TS27, RNA in situ) PMID:20403420
- Lrrn1 (leucine rich repeat protein 1, neuronal): (TS17, RNA in situ) PMID:12923295; (TS17, RNA in situ) PMID:18848646
- Lrrn2: (TS17, RNA in situ) PMID:18848646
- Lrrn3: (TS19, RNA in situ) PMID:16602821; (TS17, RNA in situ) PMID:18848646; 1 more
- Lrrtm1: (TS23, RNA in situ) PMID:16602821; (TS19, RNA in situ) PMID:16602821
- Lrrtm3: (TS18, RNA in situ) PMID:16860615; (TS22, RNA in situ) PMID:21345367; 1 more
- Lsamp (limbic system-associated membrane protein): (TS22, RNA in situ) PMID:14681479
- Lsm3: (TS21, RNA in situ) PMID:16033648
- Lsm4: (TS21, RNA in situ) PMID:16033648; (TS27, RNA in situ) PMID:16033648
- Lsm6: (TS21, RNA in situ) PMID:16033648
- Lsm7: (TS21, RNA in situ) PMID:16033648; (TS27, RNA in situ) PMID:16033648
- Lss: (TS22, RNA in situ) PMID:12466854; (TS22, RNA in situ) PMID:14681479
- Lta4h: (TS22, RNA in situ) PMID:14681479
- Luc7l3: (TS23, RNA in situ) PMID:16602821; (TS19, RNA in situ) PMID:16602821
- Ly6h (lymphocyte antigen 6 family member H): (TS20, RNA in situ) PMID:16236524; (TS23, RNA in situ) PMID:16602821; 1 more
- Ly6k: (TS23, RNA in situ) PMID:16602821; (TS19, RNA in situ) PMID:16602821
- Lynx1: (TS19, RNA in situ) PMID:16602821; (TS23, RNA in situ) PMID:16602821; 1 more
- Lypd1: (TS19, RNA in situ) PMID:16236524; (TS23, RNA in situ) PMID:21267068
- Lypd2: (TS19, RNA in situ) PMID:16602821
- Lypd6: (TS23, RNA in situ) PMID:16602821; (TS19, RNA in situ) PMID:16602821
- Lztr1: (TS22, RNA in situ) PMID:14681479
- Lzts1: (TS20, RNA in situ) PMID:21949185; (TS19, RNA in situ) PMID:21949185
- Lzts3: (TS19, RNA in situ) PMID:16602821; (TS23, RNA in situ) PMID:16602821
- Mab21l1: (TS20, RNA in situ) PMID:10349626
- Mab21l2: (TS20, RNA in situ) PMID:10495284; (TS23, RNA in situ) PMID:10495284; 3 more
- Macf1: (TS21, RNA in situ) PMID:15618518; (TS19, RNA in situ) PMID:16602821; 2 more
- Macroh2a1 (macroH2A.1 histone): (TS22, RNA in situ) PMID:14681479; (TS23, RNA in situ) PMID:16602821; 1 more
- Mad2l1: (TS21, RNA in situ) PMID:15618518
- Mafb: (TS22, RNA in situ) PMID:14681479; (TS21, RNA in situ) PMID:15618518; 3 more
- Mafg: (TS22, RNA in situ) PMID:14681479
- Mafk: (TS27, RNA in situ) PMID:15618518
- Magea10: (TS22, RT-PCR); (TS17, RT-PCR); 1 more
- Magea2: (TS17, RT-PCR); (TS22, RT-PCR); 1 more
- Magea4: (TS26, RT-PCR); (TS22, RT-PCR); 1 more
- Magea6: (TS17, RT-PCR); (TS26, RT-PCR); 1 more
- Magea8 (MAGE family member A8): (TS22, RT-PCR); (TS26, RT-PCR); 1 more
- Mageb1: (TS22, RT-PCR); (TS17, RT-PCR); 1 more
- Mageb16: (TS26, RT-PCR); (TS22, RT-PCR); 1 more
- Mageb18: (TS17, RT-PCR); (TS26, RT-PCR); 1 more
- Mageb3 (MAGE family member B3): (TS17, RT-PCR); (TS26, RT-PCR); 1 more
- Mageb4: (TS26, RT-PCR)
- Maged1: (TS26, RT-PCR); (TS22, RT-PCR); 1 more
- Maged2: (TS22, RT-PCR); (TS26, RT-PCR); 1 more
- Magee1: (TS22, RT-PCR); (TS17, RT-PCR); 1 more
- Magee2: (TS17, RT-PCR); (TS22, RT-PCR); 1 more
- Mageh1: (TS17, RT-PCR); (TS22, RNA in situ) PMID:14681479; 2 more
- Magel2: (TS17, RT-PCR); (TS26, RT-PCR); 2 more
- Mak16: (TS21, RNA in situ) PMID:16033648; (TS27, RNA in situ) PMID:16033648
- Malat1: (TS19, RNA in situ) PMID:16602821; (TS23, RNA in situ) PMID:16602821
- Man1a: (TS22, RNA in situ) PMID:14681479
- Man1a2: (TS22, RNA in situ) PMID:14681479; (TS23, RNA in situ) PMID:16602821; 1 more
- Man2b1: (TS22, RNA in situ) PMID:14681479
- Man2b2: (TS22, RNA in situ) PMID:14681479
- Manf: (TS19, RNA in situ) PMID:16602821; (TS23, RNA in situ) PMID:16602821
- Maoa: (TS19, RNA in situ) PMID:16602821; (TS22, RNA in situ) PMID:14681479; 1 more
- Maob: (TS23, RNA in situ) PMID:16602821; (TS17, RNA in situ) PMID:21697081; 3 more
- Map1b: (TS23, RNA in situ) PMID:16602821; (TS19, RNA in situ) PMID:16602821
- Map1lc3a: (TS20, RNA in situ) PMID:18069693
- Map1lc3b: (TS20, RNA in situ) PMID:18069693
- Map2: (TS23, RNA in situ) PMID:16602821; (TS17, immunohistochemistry) PMID:12752375; 1 more
- Map2k1: (TS22, RNA in situ) PMID:14681479
- Map2k2: (TS22, RNA in situ) PMID:14681479
- Map2k3: (TS22, RNA in situ) PMID:14681479
- Map2k4: (TS22, RNA in situ) PMID:14681479
- Map2k6: (TS22, RNA in situ) PMID:14681479
- Map3k12: (TS22, RNA in situ) PMID:14681479
- Map3k14: (TS22, RNA in situ) PMID:14681479
- Map3k2: (TS19, RNA in situ) PMID:16602821; (TS22, RNA in situ) PMID:14681479; 1 more
- Map3k5 (mitogen-activated protein kinase kinase kinase 5): (TS23, RNA in situ) PMID:16602821; (TS19, RNA in situ) PMID:16602821; 1 more
- Map3k7: (TS18, immunohistochemistry) PMID:12711537; (TS21, immunohistochemistry) PMID:12711537
- Map4k3: (TS22, RNA in situ) PMID:14681479
- Map4k4: (TS23, RNA in situ) PMID:21267068
- Mapk1: (TS22, RNA in situ) PMID:14681479
- Mapk10: (TS19, RNA in situ) PMID:8717339; (TS19, RNA in situ) PMID:16602821; 1 more
- Mapk3: (TS22, RNA in situ) PMID:14681479
- Mapk6: (TS22, RNA in situ) PMID:14681479
- Mapk8ip2 (mitogen-activated protein kinase 8 interacting protein 2): (TS22, RNA in situ) PMID:14681479
- Mapkbp1: (TS19, RNA in situ) PMID:16602821; (TS22, RNA in situ) PMID:14681479; 1 more
- Mapre2: (TS23, RNA in situ) PMID:21267068
- Mapt: (TS23, RNA in situ) PMID:21267068
- Marchf1: (TS23, RNA in situ) PMID:21267068
- Marcksl1: (TS23, RNA in situ) PMID:16602821; (TS17, RNA in situ) PMID:8700893; 2 more
- Marf1: (TS21, RNA in situ) PMID:16033648
- Mars1: (TS22, RNA in situ) PMID:14681479
- Mas1: (TS28, RNase protection) PMID:11798184
- Mast2: (TS23, RNA in situ) PMID:16602821; (TS19, RNA in situ) PMID:16602821
- Mat1a: (TS22, RNA in situ) PMID:14681479
- Mau2: (TS22, RNA in situ) PMID:14681479
- Maz: (TS22, RNA in situ) PMID:14681479
- Mbd1: (TS23, RNA in situ) PMID:16602821; (TS19, RNA in situ) PMID:16602821
- Mbd2: (TS23, RNA in situ) PMID:16602821; (TS19, RNA in situ) PMID:16602821
- Mbd3 (methyl-CpG binding domain protein 3): (TS23, RNA in situ) PMID:16602821; (TS19, RNA in situ) PMID:16602821
- Mbd4: (TS19, RNA in situ) PMID:16602821; (TS23, RNA in situ) PMID:16602821
- Mbd5: (TS23, knock-in reporter) PMID:25001218
- Mboat7: (TS22, RNA in situ) PMID:14681479
- Mbp: (TS19, RNA in situ) PMID:16602821; (TS19, RNA in situ) PMID:9736652; 1 more
- Mc1r: (TS21, RNA in situ) PMID:29316344
- Mc3r: (TS23, RNA in situ) PMID:16602821; (TS19, RNA in situ) PMID:16602821
- Mc4r: (TS22, RNA in situ) PMID:14681479
- Mccc1 (methylcrotonoyl-Coenzyme A carboxylase 1 (alpha)): (TS22, RNA in situ) PMID:14681479
- Mcfd2 (multiple coagulation factor deficiency 2): (TS23, RNA in situ) PMID:16602821; (TS19, RNA in situ) PMID:16602821
- Mcm2: (TS17, RNA in situ) PMID:20059953; (TS19, RNA in situ) PMID:20059953
- Mcm3: (TS17, RNA in situ) PMID:20059953; (TS19, RNA in situ) PMID:20059953
- Mcm3ap: (TS22, RNA in situ) PMID:12466854
- Mcm4: (TS19, RNA in situ) PMID:20059953; (TS17, RNA in situ) PMID:20059953
- Mcm5: (TS22, RNA in situ) PMID:14681479; (TS17, RNA in situ) PMID:20059953; 1 more
- Mcm6: (TS19, RNA in situ) PMID:20059953; (TS17, RNA in situ) PMID:20059953
- Mcm7: (TS22, RNA in situ) PMID:14681479; (TS17, RNA in situ) PMID:20059953; 1 more
- Mdh1: (TS22, RNA in situ) PMID:14681479
- Mdh2: (TS22, RNA in situ) PMID:14681479
- Mdk (midkine): (TS19, RNA in situ) PMID:16602821; (TS22, RNA in situ) PMID:14681479
- Me1: (TS22, RNA in situ) PMID:14681479
- Me2: (TS22, RNA in situ) PMID:14681479
- Me3: (TS22, RNA in situ) PMID:14681479
- Mecom: (TS21, RNA in situ) PMID:15618518; (TS22, RNA in situ) PMID:14681479; 1 more
- Mecp2 (methyl CpG binding protein 2): (TS23, RNA in situ) PMID:16602821; (TS22, RNA in situ) PMID:14681479; 4 more
- Med1: (TS19, RNA in situ) PMID:16602821; (TS21, RNA in situ) PMID:12270043; 1 more
- Med14: (TS22, RNA in situ) PMID:14681479
- Med26: (TS19, RNA in situ) PMID:16602821; (TS23, RNA in situ) PMID:16602821
- Medag: (TS23, RNA in situ) PMID:16602821; (TS19, RNA in situ) PMID:16602821
- Mef2a: (TS28, northern) PMID:9013788; (TS27, RNA in situ) PMID:15618518
- Mef2c: (TS27, RNA in situ) PMID:15618518; (TS19, RNA in situ) PMID:16602821; 3 more
- Mef2d: (TS28, northern) PMID:9013788
- Meis1: (TS17, knock-in reporter) PMID:25363539; (TS21, RNA in situ) PMID:15618518; 5 more
- Meis2: (TS27, RNA in situ) PMID:15618518; (TS22, RNA in situ) PMID:37298722; 8 more
- Meis3: (TS21, RNA in situ) PMID:15618518
- Melk: (TS22, RNA in situ) PMID:14681479
- Memo1: (TS22, RNA in situ) PMID:14681479; (TS22, RNA in situ) PMID:12466854
- Mertk: (TS23, RNA in situ) PMID:16602821; (TS19, RNA in situ) PMID:16602821
- Mesp1: (TS27, RNA in situ) PMID:15618518; (TS21, RNA in situ) PMID:15618518
- Mesp2: (TS21, RNA in situ) PMID:15618518
- Mest (mesoderm specific transcript): (TS20, RNA in situ) PMID:28958789
- Met: (TS19, RNA in situ) PMID:16602821; (TS21, RNA in situ) PMID:15618518; 2 more
- Metrnl: (TS19, RNA in situ) PMID:16602821; (TS23, RNA in situ) PMID:16602821
- Mettl2 (methyltransferase 2, methylcytidine): (TS23, RNA in situ) PMID:16602821; (TS19, RNA in situ) PMID:16602821
- Mettl22: (TS23, RNA in situ) PMID:16602821; (TS19, RNA in situ) PMID:16602821
- Mex3a: (TS21, RNA in situ) PMID:16033648
- Mfap2: (TS19, RNA in situ) PMID:16602821; (TS23, RNA in situ) PMID:16602821
- Mfhas1: (TS23, RNA in situ) PMID:21267068
- Mfng: (TS22, RNA in situ) PMID:14681479
- Mga: (TS20, knock-in reporter) PMID:29066359
- Mgat3: (TS22, RNA in situ) PMID:14681479
- Mgat4b: (TS22, RNA in situ) PMID:14681479
- Mgat5: (TS22, RNA in situ) PMID:14681479
- Mgll (monoglyceride lipase): (TS22, RNA in situ) PMID:14681479
- Mgst1: (TS22, RNA in situ) PMID:14681479
- Mgst3: (TS22, RNA in situ) PMID:14681479
- Mical3 (microtubule associated monooxygenase, calponin and LIM domain containing 3): (TS23, RNA in situ) PMID:21267068
- Mid1: (TS20, RNA in situ) PMID:20181585; (TS17, RNA in situ) PMID:26788540; 5 more
- Mid2: (TS17, RNA in situ) PMID:26788540; (TS22, RNA in situ) PMID:14681479
- Mif (macrophage migration inhibitory factor (glycosylation-inhibiting factor)): (TS23, RNA in situ) PMID:16602821; (TS19, RNA in situ) PMID:16602821; 2 more
- Mir103-1: (TS20, RNA in situ) PMID:20558326
- Mir103-2: (TS20, RNA in situ) PMID:20558326
- Mir107: (TS20, RNA in situ) PMID:20558326
- Mir129-1: (TS23, RNA in situ) PMID:21267068
- Mir129-2: (TS23, RNA in situ) PMID:21267068
- Mir219a-1: (TS17, RNA in situ) PMID:26212661
- Mir219a-2: (TS17, RNA in situ) PMID:26212661
- Mir370: (TS17, RNA in situ) PMID:23399934; (TS23, RNA in situ) PMID:23399934; 1 more
- Mir449a: (TS17, RNA in situ) PMID:20558326
- Mir449c: (TS17, RNA in situ) PMID:20558326
- Mir452: (TS23, RNA in situ) PMID:21267068
- Mir485: (TS23, RNA in situ) PMID:21267068
- Mir490 (microRNA 490): (TS23, RNA in situ) PMID:21267068
- Mir679: (TS23, RNA in situ) PMID:21267068
- Mir9-2hg: (TS22, RNA in situ) PMID:14681479
- Mirg: (TS21, RNA in situ) PMID:22033866
- Mis18a: (TS22, RNA in situ) PMID:14681479
- Mitf: (TS23, RNA in situ) PMID:21267068
- Mki67: (TS22, RNA in situ) PMID:14681479; (TS20, immunohistochemistry) PMID:18586225; 2 more
- Mknk1: (TS22, RNA in situ) PMID:14681479
- Mllt1: (TS24, RNA in situ) PMID:19000783; (TS26, RNA in situ) PMID:19000783
- Mllt11: (TS17, RNA in situ) PMID:24839873
- Mllt3: (TS19, knock-in reporter) PMID:12242306; (TS26, RNA in situ) PMID:19000783; 5 more
- Mlst8: (TS23, RNA in situ) PMID:16602821; (TS19, RNA in situ) PMID:16602821
- Mlxipl: (TS21, RNA in situ) PMID:15618518
- Mlycd: (TS22, RNA in situ) PMID:14681479
- Mm2pr: (TS19, RNA in situ) PMID:16602821; (TS23, RNA in situ) PMID:16602821
- Mmp15: (TS22, RNA in situ) PMID:14681479
- Mmp17: (TS22, RT-PCR) PMID:28926609
- Mndal: (TS23, RNA in situ) PMID:16602821; (TS19, RNA in situ) PMID:16602821
- Mnt: (TS21, RNA in situ) PMID:15618518
- Mnx1: (TS21, RNA in situ) PMID:15618518; (TS21, immunohistochemistry) PMID:9865699; 5 more

Structure: hindbrain
Identifier: EMAPA:16916
Parent terms: part of brain
Child terms with annotated genes: 4th ventricle (222); metencephalon (6136); myelencephalon (225); medulla oblongata (2893); hindbrain meninges (158); 4th ventricle choroid plexus (333); rhombomere (214); hindbrain roof plate (37); hindbrain roof (21); hindbrain lateral wall (6097); hindbrain floor plate (59); hindbrain vascular element (4); pontomedullary hindbrain (1)
